# PMC4047469-supp M113.034173 mcp.M113.034173-1.pdf-2-PDGFRA PDGFRA

Organism: Homo sapiens
Source: Enrichr library Rummagene kinases
Set type: gene sets mined from supplementary tables of open-access papers
Resource: https://rummagene.com/

Genes (18):
CSNK1E, DDR2, EPHA2, LYN, MAP4K4, MTIF2, NIPSNAP1, NIPSNAP2, NQO1, NQO2, QPRT, RABGGTA, RIPK2, RNF10, SRC, TPTEP2-CSNK1E, TXN, UBTF

Study: PMC4047469
